Organism: Mus musculus
Source: UniBind robust binding sites
Method: ChIP-seq peaks with a well-placed motif match, within 1000 bases of a transcription start site; from most of the collection's experiments

Genes with a site, most supported first (380):
Gm38224, Gm28822, Gm9443, Gm16894, ENSMUSG00000053640, ENSMUSG00000087022, ENSMUSG00000093843, Zfp142, Bcs1l, Gpr35, Gm37064, Slc41a1, Glrx2, Pigc, Gm38304, Fmo6, Gm16550, Gm37994, Gm37070, Gm37018, 1700023G09Rik, Gm37688, Gm38036, Gm25369, Esr1,
Stx11, Tmem200a, Prdm1, Gm47433, Popdc1, Gm16128, Tfam, Rsph14, Gstt2, Zbtb7a, Gm16105, Gm47572, ENSMUSG00000088270, ENSMUSG00000089146, Gm29685, Gm47999, Gm10271, Gm5781, Atp5f1b, ENSMUSG00000111947, Spryd4, Nabp2, Rab5b, Smtn, ENSMUSG00000065627,
ENSMUSG00000079988, Myo1g, Gm12109, Snrnp25, ENSMUSG00000045877, ENSMUSG00000083061, 9530068E07Rik, Slc36a1, Myo15a, Shmt1, Trpv2, Gm12289, Gltpd2, Gm12317, C030013C21Rik, Rffl, Gm11489, Tom1l1, Ankrd40cl, Calcoco2, Hoxb3, Gm11614, Krtap4-24, Gm52962, Cnp,
Ramp2, ENSMUSG00000084375, ENSMUSG00000086162, Gjc1, Strada, Tcam1, ENSMUSG00000085324, Gm48117, ENSMUSG00000112063, Gm35135, Synj2bp, Gm5436, Lgmn, Mir411, Mir379, Rapgef5, ENSMUSG00000088475, Gm48800, D130043K22Rik, Gm47751, Gm36346, E130119H09Rik, Tifab, Platr25, ENSMUSG00000113459,
Gm19108, ENSMUSG00000114320, ENSMUSG00000086201, Glt8d1, Spcs1, ENSMUSG00000077212, Gm24916, Gm27010, Mir17, Mir17hg, ENSMUSG00000085133, ENSMUSG00000088803, ENSMUSG00000089639, Gm22208, Gm49195, ENSMUSG00000115127, Gm16137, Klf10, Gm26063, Gm7517, ENSMUSG00000057262, ENSMUSG00000116294, Rps19bp1, Snora2b, Ddx23,
Kmt2d, ENSMUSG00000097827, Krt84, Amhr2, ENSMUSG00000085048, Ppil2, Map6d1, ENSMUSG00000116913, Parl, Fam131a, Etv5, C730014E05Rik, Il1rap, Fgf12, Dlg1, ENSMUSG00000096112, Dppa2, ENSMUSG00000087636, Gm49678, Gm25916, Gm29880, Gm49221, Vmn2r106, Pdpk1, Gm49802,
ENSMUSG00000085521, Tulp1, ENSMUSG00000117575, ENSMUSG00000117962, Glo1, Ephx3, Cyp4f15, Gm25744, Snord52, Gm49805, Gm37966, Gm46575, Ralbp1, Gm49871, ENSMUSG00000117335, Tgif1, Gm49902, Rpl27-ps3, Thoc1, Greb1l, Mir133a-1, Fhod3, Tslp, Kctd16, ENSMUSG00000117674,
G630055G22Rik, Tcof1, Gm50175, Gm50174, ENSMUSG00000091695, ENSMUSG00000098305, Gm38576, ENSMUSG00000098803, Bscl2, Gng3, Or4d10c, ENSMUSG00000090147, Zng1, Gm50379, Gm47773, Gm25268, Btrc, ENSMUSG00000114673, Sfmbt2, Gm26478, Sapcd2, Gm13611, Glt6d2, Gm17893, Gm13548,
ENSMUSG00000086129, Scn9a, Gm13665, Gm13668, Gm14466, ENSMUSG00000084297, Or4c35, Accsl, Slc1a2, Emc7, Shf, ENSMUSG00000087056, Fastkd5, Mir103-2, ENSMUSG00000082514, Gm25569, Gm11461, Rtf2, LOC118568483, ENSMUSG00000064422, Helz2, Samd10, Gm7536, Gm43140, Bltp1,
Gm38124, Igsf10, Gm38186, ENSMUSG00000088957, Dcst2, Lingo4, Tuft1, ENSMUSG00000085250, Ttf2, Amigo1, Stxbp3, Unc5c, ENSMUSG00000089737, Gm12374, Galt, Gm12492, ENSMUSG00000080816, Gm22605, Itgb3bp, Raver2, Mroh7, ENSMUSG00000095361, Gm22497, Elavl4, Rad54l,
Gm25788, ENSMUSG00000073753, Gmeb1, ENSMUSG00000080615, ENSMUSG00000083885, Fbxo42, Fhad1, Rpl22, Cfap74, ENSMUSG00000107201, Tmem129, Mrfap1, Slc2a9, Gm43415, ENSMUSG00000088210, Fbrsl1, 4930515G01Rik, Gm42471, Trafd1, Gm42917, Gm42020, Adam1a, Gm42866, ENSMUSG00000060419, Nupr2,
Mir3965, ENSMUSG00000088188, Prkrip1, Gm43378, Rnf216, Gm15709, Hmgb1, Tmem106b, Foxp2, ENSMUSG00000098525, ENSMUSG00000098874, Gm24691, ENSMUSG00000088643, Nrf1, Tbxas1, ENSMUSG00000076490, Evx1, ENSMUSG00000059159, Ccser1, Grid2, ENSMUSG00000108242, Mad2l1, Gm44229, Gm5312, Dusp11,
4930553P18Rik, Gm44090, Gm44292, Lmod3, Gm44076, ENSMUSG00000093105, Necap1, Ing4, Gm44597, Parp11, Cracr2a, Rhno1, Gm44371, Crebl2, Gemin7, Gm44796, Mrps12, Fam98c, ENSMUSG00000099098, Zfp790, 1700028J19Rik, 2410002F23Rik, Gm26247, Gm28496, Emc10,
Garin5a, Gm45629, Gm26176, Klhl25, Coa4, Gvin3, 1600010M07Rik, ENSMUSG00000108359, Gm45092, ENSMUSG00000104236, ENSMUSG00000082922, Mir7060, ENSMUSG00000109225, Ifitm10, ENSMUSG00000073778, Arhgef18, Fcor, Gm39121, ENSMUSG00000110148, Got1l1, ENSMUSG00000109899, ENSMUSG00000110252, Gm5353, Gm27207, Gm2716,
ENSMUSG00000093005, Got2, Cbfb, Dpep3, 1110028F18Rik, Nob1, Psmd7, Cfdp1, Cmc2, Ccsap, Gm47035, Muc16, Cdkn2d, Ift46, Dlat, Gm26868, Nptn, Rora, ENSMUSG00000061390, Mlip, Gm17118, Hyal3, Gpx1, Gm37401, Gm42432,
Gm42763, Arpp21, Cfp, Ocrl, Tsc22d3

Transcription factor: Sox4 (SRY (sex determining region Y)-box 4)
